Organism: Homo sapiens
Source: Harmonizome dataset DisGeNET Gene-Disease Associations
Set type: disease
Association: gene-disease associations curated from genetic association studies
Measurement: genetic association by data aggregation from genome-wide association and other genetic association studies

Genes (16):
CCN2 CCN3 CSTB CXCL8 DLX4 EIF4EBP1 ESR1 HTR2C IGFBP2 IL6 ITGAX NR3C1 SLC6A4 STS THRA TNF

Gene set: Postpartum Psychosis
Link: https://www.disgenet.org/browser/0/1/0/C0520678
